# SigB-2 – General Stress 2 iModulon

Organism: Bacillus subtilis 168
Source: iModulonDB, dataset nicolas
Method: independent component analysis of an RNA expression compendium
Expression variance explained: 0.95%

Member genes:
- S9 (new_17238_17833_c): independent transcript
- yaaI (BSU_00170): unknown [Secondary metabolite biosynthesis, transport, and catabolism]
- ybyB (BSU_02110): unknown [Function unknown]
- S97 (new_280556_281740_c): 3'UTR of ycbP
- S123 (new_368964_369186): 5'UTR of yckC
- S139 (new_469286_469367): 5'UTR of ydaB
- ydaC (BSU_04180): unknown [Secondary metabolite biosynthesis, transport, and catabolism]
- gsiB (BSU_04400): general stress protein [Function unknown]
- S163 (new_519083_519559_c): independent transcript
- S164 (new_519561_520160_c): 5' of S163
- ydjJ (BSU_06220): unknown
- S230 (new_697399_697485): 5'UTR of yebE
- yebE (BSU_06400): unknown [Function unknown]
- S269 (new_843132_844096): 5'UTR of yflD
- yfhF (BSU_08510): unknown [Function unknown]
- S339 (new_1044247_1044317_c): 5'UTR of nhaC
- yitT (BSU_11120): unknown [Function unknown]
- yjlB (BSU_12270): unknown [Function unknown]
- S450 (new_1298224_1298337): intergenic region
- ykgA (BSU_13020): unknown [Amino acid transport and metabolism]
- S489 (new_1430539_1430623): 5'UTR of spo0E
- S490 (new_1430625_1430683): 5'UTR of spo0E
- S536 (new_1537029_1537112): 5'UTR of ykzI
- ykzI (BSU_14660): unknown [Function unknown]
- S555 (new_1581224_1582676_c): independent transcript
- S572 (new_1643910_1644485_c): independent transcript
- S680 (new_2002172_2002505): 5'UTR of iseA
- yocK (BSU_19240): general stress protein [Signal transduction]
- S749 (new_2119128_2119278_c): 5'UTR of cdaS
- bmrU (BSU_24000): multidrug resistance protein [Lipid transport and metabolism]
- S926 (new_2560260_2560488_c): 3'UTR of corA
- corA (BSU_24740): unknown [Inorganic ion transport and metabolism]
- mgsR (BSU_24770): transcriptional regulator [Inorganic ion transport and metabolism]
- S931 (new_2569624_2570653): independent transcript
- S970 (new_2648688_2648796_c): 5'UTR of yqeF
- S1064 (new_2879296_2879712_c): 5'UTR of hemA
- ytaB (BSU_30930): unknown [Signal transduction]
- yugU (BSU_31280): unknown [Function unknown]
- S1193 (new_3217011_3217663): independent transcript
- S1243 (new_3307598_3308367): independent transcript
- S1342 (new_3614978_3615063_c): intergenic region
- csbA (BSU_35180): unknown [Function unknown]
- S1358 (new_3647109_3647701_c): independent transcript
- S1379 (new_3693907_3693970_c): 5'UTR of ywtG
- S1409 (new_3762479_3762776_c): 5'UTR of ywnF
- S1417 (new_3769957_3770070_c): intergenic region
- S1496 (new_3996629_3996729): 5'UTR of yxjJ
- S1497 (new_3996731_3996828): 5'UTR of yxjJ
- yxbG (BSU_39840): unknown [Lipid transport and metabolism]
- yyzH (BSU_40529): unknown

Regulator: SigB
Function: Likely accounting for microarray saturation in the ethanol condition of I-modulon SigB 1 by negatively weighting highly expressed ethanol genes
Category: Stress
Overlap with the known regulon: precision 60%, recall 10%
